Split hand split foot malformation autosomal recessive
Homo sapiens, Enrichr library Rare Diseases GeneRIF ARCHS4 Predictions

Set type: genes associated with a disease
Resource: https://www.ncbi.nlm.nih.gov/gene/about-generif

Genes (200):
SLC9A6 TMOD2 GNG2 MOAP1 TAGLN3 SYP MAPK8IP2 EPHA5 SYN2 SV2B RASGRF1 MAPT NCDN OLFM1 RTN3 CELF3 DIRAS2 TSC22D1 SNAP91 REEP1 IDS GABRA2 SCAMP5 CEND1 GRIN1
NSG2 ATP2B2 TPPP ATP2B3 CDK5R1 DLX2 CLIP3 BSN DLX5 ST8SIA5 MARCHF6 KLC1 NRCAM STX1A BMERB1 TUBB4A MPPED1 PFN2 PRKAR1B RCAN2 PRRT2 FNBP1L ITFG1 NRXN3 SERINC1
PSD SLC17A7 NPTXR KCNC2 TCEAL7 GNAO1 PACSIN1 NREP VAMP2 BRINP2 RAB6B DLX1 STXBP1 GAD2 PHYHIP JPT1 PHF24 SCN2A MAGED4B CADM3 SYT1 PRKCZ LL0XNC01-16G2.1 SYT11 RP11-17M15.2
RTN1 FAIM2 TMEM59L FAM163B MLLT11 RIMS3 SCN2B TUBB2B NAPB CHRM1 REEP2 CLASP2 ADGRB2 CTNNA2 STMN1 NAP1L3 CACNG3 FBXL16 PJA1 KIF3C RPH3A TERF2IP APBB1 TMEM130 CALM1
DLX6 KIF5A PREPL SEPTIN5 CREG2 SP9 SLC16A14 ATP6V0A1 SNCB LY6H KCNJ9 TTC9B HSDL1 BEX4 USP11 JAKMIP2 FXYD6 NOL4 CAMKV DNM3 KIFAP3 NAP1L5 PIANP WASF1 DLGAP1
BEX1 GAD1 SLC12A5 NDRG4 ATP1A3 PNMA2 DPYSL5 VSNL1 SLC32A1 ATP6V0E2 FEZ1 ATL1 YWHAQ CADM1 SVOP ACTL6B ZNF804B DNAJC6 CPLX2 DNM1 RUSC2 GRIA2 APLP1 APBA1 INA
SLC22A17 FAM110B CCK SNAP25 PCSK1N PNMA8B TUBA1A KLHL7 MAPRE3 SULT4A1 ATP6V1G2 RUNDC3A CAMK2B HPCA SLC6A17 ENO2 CDK5R2 GDAP1 PNMA1 WDR47 PNMA8A PNMA3 PPP2R2C NGRN MAST1
MAPK10 MAP2 PDZRN4 PTPN5 SYN1 KCNQ2 HPCAL4 KCNJ4 SOX11 TUBB2A ATCAY TSPAN7 BLCAP ATAT1 VSTM2A CAMK2A C18orf32 GSTA4 B4GAT1 TUBB2BP1 RAB3A CHD5 SLC6A1 CHN1 CRMP1
